Gene set: atp6v1e1
Species: Homo sapiens
Database: Harmonizome dataset GeneRIF Biological Term Annotations
Description: ATPase, H+ transporting, lysosomal 31kDa, V1 subunit E1. This gene encodes a component of vacuolar ATPase (V-ATPase), a multisubunit enzyme that mediates acidification of eukaryotic intracellular organelles. V-ATPase dependent organelle acidification is necessary for such intracellular processes as protein sorting, zymogen activation, receptor-mediated endocytosis, and synaptic vesicle proton gradient generation. V-ATPase is composed of a cytosolic V1 domain and a transmembrane V0 domain. The V1 domain consists of three A, three B, and two G subunits, as well as a C, D, E, F, and H subunit. The V1 domain contains the ATP catalytic site. This gene encodes alternate transcriptional splice variants, encoding different V1 domain E subunit isoforms. Pseudogenes for this gene have been found in the genome. [provided by RefSeq, Jul 2008] (NCBI Entrez Gene Database, 529)
Set type: biological term
Association: gene-biological term associations from literature-supported statements describing functions of genes
Measurement: association by literature curation

Genes (3):
- SLC25A18 (solute carrier family 25 member 18)
- ATP6V1E1 (ATPase H+ transporting V1 subunit E1)
- CECR2 (CECR2 histone acetyl-lysine reader)
